Triazolam
Homo sapiens, Harmonizome dataset DrugBank Drug Targets

A triazolobenzodiazepine that has formula C17H12Cl2N4. (Chemical Entities of Biological Interest Ontology, CHEBI_9674)

Link: http://www.drugbank.ca/drugs/DB00897
Set type: drug
Association: protein-drug associations by manual literature curation
Measurement: association by literature curation

Genes (23):
CYP2C8, GABRQ, GABRB2, GABRG2, GABRG3, GABRA2, GABRA3, CYP3A5, GABRR2, GABRR1, GABRG1, GABRA5, GABRB1, GABRP, GABRA4, GABRA1, CYP3A7, GABRB3, GABRD, GABRA6, TSPO, GABRR3, GABRE
